CENPBD1 (CENPB DNA-binding domain containing 1, pseudogene)
Homo sapiens, ChEA3 tissue library, cervix

Content: genes co-expressed with the factor in samples of this tissue

Co-expressed genes (300):
STPG4, ZNF596, TMEM128, SRA1, EAF1, NSUN6, CH17-270A2.2, LSM1, TZMP1, LRRC74BNL, RP11-407P15.1, ADAMTS7P4, CHMP4A, SMIM2, MAGI2, ZNF536, RP11-27I1.4, SMIM26, CATSPERZ, ZNF140, HOATZ, IQCC, AC010642.2, PDXDC2P, CWC15,
LASP1NB, RRN3P2, SRARP, TMEM258, RP11-141C7.5, RP11-368J21.3, HMCN2, TSGA13, PIK3R6, RP11-96L14.7, CRADD, AC245100.1, KRT18P34, PCED1B, ADIPOQ, ZNF701, POLR1H, WASHC2EP, DNAJB13, MDP1, AMY1A, RP1, RP11-15H20.8, SNUPN, FPGT-TNNI3K,
ARHGEF38, GABARAP, FUT4, CCNQ, CH17-472G23.2, MEF2C, TAC4, MBL1P, NBDY, TF, MT1X, RP11-195F19.5, ASRGL1, ITGA10, AC241585.1, FRG1HP, ACYP2, UCHL3, RP11-645C24.4, LINC00674, AAMDC, RP11-108M9.5, PHF24, MBLAC1, MISFA,
LAT, RHEX, SPAAR, WASHC2FP, ZNF717, RP11-106M3.2, MT1M, VMA12, ARHGEF15, DNAAF4, OR7E47P, UBE2L5, NINJ2, PAIP2, RPL23AP53, RP11-295P9.13, SAA2, EOLA1, SMIM31, MUC12, ANKRD36BP1, GS1-124K5.8, RP11-697N18.3, XX-FW81066F1.2, CCDC146,
SPECC1L-ADORA2A, SHISAL2A, ANKRD6, CDC42EP3, TMED6, PKD2L2, ADAP2, GS1-114I9.3, SUGT1, PPP2R2D, ZFP92, MRPS31, MPEG1, CTTNBP2NL, BMS1P3, LRRC37A6P, ZNF883, GSTM5, INTS12, RP1-283E3.4, FTCDNL1, AMY1B, ROCK1P1, ACKR5, FAM25BP,
BAALC, RNASE4, C6orf47, TSLP, RP11-467J12.4, HYDIN, FAM25A, KIF9, MRPL46, PSPC1P1, BMS1P7, C7, PTPRVP, UGT2B17, ZNF154, TMEM256, SEMA4G, CELF6, VN1R34P, SYNJ2BP-COX16, RP13-644M16.4, CTXND1, GDF7, LIAT1, TSTD3P,
HCG27, RP11-179A10.3, OR10G2, SPINK7, HTR2A, UBE2Q2P1, RP11-255H23.2, RP11-74M13.6, SLC9A9, LCE3A, C10orf143, KCTD11, CGNL1, C11orf97, AKTIP, PLD5, AC007237.2, RP11-143N13.4, CCDC13, TREH, RP11-368M16.7, RP11-507K12.1, TRBV11-3, SRP54-AS1, ST3GAL1P1,
CUBN, KRT23, RP11-132M7.2, YTHDF3, DGAT2, RP11-6B6.3, RP11-309L24.4, RP11-643G16.4, MRPS31P5, SRD5A2, MTTP, SLC18A2, RP4-614O4.11, AC092573.2, BPI, TRAC, FAM166AP4, CCND2P1, AC004381.8, ADIRF, ENDOU, FMO2, LRRC7, OR51C1, MICE,
OR5AH1P, MAL, ARSLP1, C1QTNF9B, INCA1, RP11-84A14.6, NBPF5P, RP11-505K9.4, ANKRD18CP, NKX6-2, VN1R40P, OVCA2, EBPL, IGKV1-35, CAVIN2, ABCB1, SAA1, RP11-403I13.4, RP11-351O2.2, RP11-294C11.3, SFTA2, RP11-402P6.9, RP11-77K12.5, IFNG, GLUD1P3,
LILRP2, CRHBP, AC108938.5, ACSM5, NDP, MMAA, RPL23AP32, AC027682.1, UBXN8, TRGV3, LRCOL1, RPS4Y1, OR1R1, RP11-193F5.4, PPP1R2, FXYD6, ERICH6, NRN1L, TRAJ54, RP11-294C11.1, RP11-403P17.5, CHST4, SASH3, RNY4P13, FAM25G,
RP11-497H16.7, RP11-294C11.9, GRM5, LYPLAL1, RP11-262H14.11, THBS4, DPPA2P4, GLYATL1P1, ZNF773, CH17-478G19.2, FXYD2, OR7E140P, RP11-478C6.2, PGAM2, CH17-212P11.5, AC171558.1, RP11-1036E20.7, AC087499.9, CEACAM20, RPS21P4, RP11-15B24.5, RP11-204M4.2, RP11-81A22.5, CH17-385C13.2, PRSS3P2,
PGBD4P3, ZNF702P, FSIP1, AC023908.1, OR7E101P, RP11-574E24.3, RP4-809F18.1, GTF2IP12, ADRB3, CSPG4P5, RP11-322N21.2, RBBP4P2, KRT2, TEX26, AC144568.4, RP5-937E21.8, OR4N3P, CLCA4, GPAA1P1, CYP4A27P, RP11-522B15.6, DEFA5, AC055876.1, RP11-382B18.5, SAA2-SAA4
